GO term: activin receptor signaling pathway
Species: Drosophila melanogaster
Database: Gene Ontology annotations
Description: The series of molecular signals initiated by an extracellular ligand binding to an activin receptor on the surface of a target cell, and ending with the regulation of a downstream cellular process, e.g. transcription.
Identifier: GO:0032924
Synonyms: activin receptor signalling pathway
Parent terms: is a transforming growth factor beta receptor superfamily signaling pathway
Aspect: biological process
Evidence codes: IBA biological aspect of ancestor; IDA direct assay; IGI genetic interaction; IMP mutant phenotype; IPI physical interaction

Genes annotated directly (9):
- Actbeta (Activin-beta): involved in, IDA PMID:10320478; IDA PMID:12581521; IMP PMID:12581521; IDA PMID:18820452; 2 more
- myo (myoglianin): involved in, IDA PMID:16098524; IGI with Smox PMID:28533206; IGI with babo PMID:28853393; IMP PMID:29615416; 2 more
- Smox (Smad on X): involved in, IDA PMID:10320478; IDA PMID:12581521; IGI with babo PMID:12581521; IDA PMID:16098524; 12 more
- babo (baboon): involved in, IDA PMID:10320478; IGI with Smox PMID:12581521; IDA PMID:16098524; IGI with Smox PMID:23485686; 4 more
- wit (wishful thinking): involved in, IDA PMID:12581521; IGI with put PMID:12581521; IDA PMID:16098524
- daw (dawdle): involved in, IDA PMID:17119021; IDA PMID:17119022; IDA PMID:18820452; IMP PMID:19766717; 4 more
- tkv (thickveins): involved in, IBA
- Med (Medea): involved in, IDA PMID:10320478; IDA PMID:9887103
- put (punt): involved in, IDA PMID:10320478; IGI with wit PMID:12581521; IDA PMID:17119022; IDA PMID:18820452; 4 more
